Set: PMC3030971__F1
Species: Homo sapiens
Database: Harmonizome dataset PFOCR Pathway Figure Associations 2023
Description: Key proteins and pathways in the replication stress response network (Pathway Figure Optical Character Recognition, )
Study: PMC3030971
Link: https://pfocr.wikipathways.org/figures/PMC3030971__F1.html
Set type: pathway

Genes (11):
- ATM (ATM serine/threonine kinase)
- ATR (ATR checkpoint kinase)
- BLM (BLM RecQ like helicase)
- DSE (dermatan sulfate epimerase)
- INO80 (INO80 complex ATPase subunit)
- MRE11 (MRE11 double strand break repair nuclease)
- RAD17 (RAD17 checkpoint clamp loader component)
- RAD51 (RAD51 recombinase)
- RAD52 (RAD52 DNA repair protein)
- TIPIN (TIMELESS interacting protein)
- TOPBP1 (DNA topoisomerase II binding protein 1)
